Regulator: Rbpj (recombination signal binding protein for immunoglobulin kappa J region)
Organism: Mus musculus
Source: RegNetwork

Targets (38):
- Chd7 (chromodomain helicase DNA binding protein 7)
- Cirsr (corepressor of RBPJ and splicing regulator)
- Cr2 (complement receptor 2)
- Crebbp (CREB binding protein)
- Ctbp1 (C-terminal binding protein 1)
- Ctbp2 (C-terminal binding protein 2)
- Cxcr4 (C-X-C motif chemokine receptor 4)
- Dll1 (delta like canonical Notch ligand 1)
- Ep300 (E1A binding protein p300)
- Fcer2a (Fc receptor, IgE, low affinity II, alpha polypeptide)
- Fgr (FGR proto-oncogene, Src family tyrosine kinase)
- Hdac1 (histone deacetylase 1)
- Hdac2 (histone deacetylase 2)
- Hes1 (hes family bHLH transcription factor 1)
- Hes5 (hes family bHLH transcription factor 5)
- Jag1 (jagged 1)
- Kat2a (K(lysine) acetyltransferase 2A)
- Kat2b (K(lysine) acetyltransferase 2B)
- Maml1 (mastermind like transcriptional coactivator 1)
- Maml2 (mastermind like transcriptional coactivator 2)
- Maml3 (mastermind like transcriptional coactivator 3)
- Myc (Myc proto-oncogene, bHLH transcription factor)
- Myod1 (myogenic differentiation 1)
- Ncor2 (nuclear receptor co-repressor 2)
- Notch1 (notch 1)
- Notch2 (notch 2)
- Notch3 (notch 3)
- Notch4 (notch 4)
- Pou5f1 (POU domain, class 5, transcription factor 1)
- Ptcra (pre T cell antigen receptor alpha)
- Ptf1a (pancreas specific transcription factor, 1a)
- Rbm15 (RNA binding motif protein 15)
- Ring1 (ring finger protein 1)
- Smarcd3 (SWI/SNF related BAF chromatin remodeling complex subunit D3)
- Snw1 (SNW domain containing 1)
- Sox2 (SRY (sex determining region Y)-box 2)
- Sufu (SUFU negative regulator of hedgehog signaling)
- Tnfrsf11a (tumor necrosis factor receptor superfamily, member 11a, NFKB activator)
